Organism: Mus musculus
Source: Gene Ontology annotations
Aspect: biological process
Evidence codes: IEA electronic annotation

Genes annotated directly (1):
- Ccnb1 (cyclin B1): involved in, IEA

GO term: response to DDT
Any process that results in a change in state or activity of a cell or an organism (in terms of movement, secretion, enzyme production, gene expression, etc.) as a result of a DDT stimulus. DDT, dichlorodiphenyltrichloroethane, is a chlorinated hydrocarbon pesticide moderately toxic to humans and other animals.
Identifier: GO:0046680
Parent terms: is a response to insecticide
